Organism: Homo sapiens
Source: DSigDB
Evidence: PubChem bioassay activity

Targets (3):
- TDP1 (tyrosyl-DNA phosphodiesterase 1): Potency 3.6626 uM
- MAPT (microtubule associated protein tau): Potency 17.7828 uM; Potency 28.1838 uM
- EHMT2 (euchromatic histone lysine methyltransferase 2): Potency 1.5849 uM

Compound: N-n-Propylnorapomorphine
